Organism: Macaca mulatta
Source: Gene Ontology annotations
Aspect: molecular function
Evidence codes: IBA biological aspect of ancestor; IEA electronic annotation

Genes annotated directly (1):
- SLC13A2 (solute carrier family 13 member 2): enables, IBA; IEA

GO term: fumarate transmembrane transporter activity
Enables the transfer of fumarate from one side of a membrane to the other. Fumarate is a key intermediate in metabolism and is formed in the TCA cycle from succinate and converted into malate.
Identifier: GO:0015138
Parent terms: is a C4-dicarboxylate transmembrane transporter activity
